Transcription factor: ZNF358 (zinc finger protein 358)
Species: Homo sapiens
Database: ChEA3 tissue library, lung
Content: genes co-expressed with the factor in samples of this tissue

Co-expressed genes (300):
UBXN6, FKBP8, CHPF, PKN1, ZNF865, MEX3D, TMEM184B, FAM234A, GIPC1, BTBD2, PIK3R2, ARHGAP23, SCAF1, OBSL1, BAG6, CTXN1, EVI5L, NPDC1, MLLT1, GNA11, PPP1R12C, NLGN2, GNB2, FBXL19, MGAT4B,
RFNG, FBRS, MICALL1, GPC1, WIZ, ZDHHC8, ZBTB22, VASN, TEAD3, REPIN1, CDC42EP1, SLC2A4RG, TSC22D4, ZNF768, TBC1D10B, PRKACA, C8orf82, SH3GLB2, BOK, DNAJB2, CNOT12, RAB11FIP3, RUSF1, CDIPT, LMF2,
USF2, VEGFB, PLPPR2, SCYL1, CENPB, PTMS, HOMER3, LLGL1, FZD2, ZC3H7B, ATN1, PHETA1, SLC39A7, DAB2IP, SH3BP4, NT5DC2, PGLS, TOR4A, PIEZO1, SLC25A23, PIGQ, KIF1C, DAP, MIB2, TCF3,
RP11-989E6.13, MARVELD1, XAB2, AKT1S1, TRIP6, TTYH3, PGAP6, MAP7D1, TAOK2, SLC6A9, CIZ1, RHBDF1, TPRN, SDF4, CHPF2, PALM3, STK25, NR2F6, MTCH1, NELFB, NACC1, TLE5, PABPC4, ABHD16B, MAPK11,
UPF1, RXRB, KLF16, SAMD1, RPUSD1, AP2A1, NAT14, CPTP, PTOV1, ZNF598, CORO1B, CHST14, SLC39A13, MAZ, DMPK, ZBTB12, HDAC11, CYTH3, PLEKHM2, CHMP4B, ARVCF, TRAF7, CTIF, PLXNA1, RBM15B,
ILRUN, SOX12, SORBS3, PRR12, NFKBIL1, NDST1, HDLBP, RABL6, DAG1, CARM1, JDP2, PXDC1, PRXL2B, CAPN1, CHMP1A, TMEM54, ZBTB47, CAMSAP3, CTB-50L17.10, JPH2, GJC2, CDC42BPB, DVL1, SCRIB, FSCN1,
TIMP2, PPDPF, LEMD2, ABCD1, UBALD1, ZNF205, BCAR1, RXRA, ZNF444, PANX2, EVA1B, ZNF777, TMEM115, MYO1C, CERCAM, NIBAN2, GLIS2, SBF1, ZNF787, ACAP3, LRP3, TMEM198, AXIN1, MBD3, MAPK3,
SLC35B2, LASP1, SREBF2, TMEM250, PTPA, RING1, ARHGDIA, ZER1, LZTS2, NXN, TRIR, TPRG1L, AP3D1, KLK5, YKT6, MYH14, TEAD2, TNK2, ABHD8, SH2B1, LAMP1, DBNDD1, SCAP, SCARF2, RAB11B,
PLCB3, GRINA, GDF1, ATXN7L3, ARHGEF17, CUL7, MEGF8, EHD2, TSPAN17, GJD3, PRR22, CCDC106, ZNF512B, KEAP1, PRR36, ANAPC2, EVPLL, HMGA1P5, UPK2, CEP170B, TBC1D9B, IRF2BP1, CACNG4, AGRN, FAM20C,
DGCR2, HS6ST1, STK11, VGLL1, C22orf23, ESRRA, DVL3, ZNF316, AMN, HDAC7, SEZ6L2, RNF40, MACROD1, CACFD1, CADM4, MYPOP, UBTD1, SLC2A10, DLST, WFS1, THRA, CTDNEP1, CD151, TMEM139, PEX5,
HNRNPUL2-BSCL2, CLCN7, MAGEF1, ISY1-RAB43, NECTIN2, SEC61A1, STUB1, LSM14B, EXOC3, ATP6V1B1, VPS51, ZNF784, PBX2, DBN1, B3GNT9, STRN4, ANO8, FOXO6, GNL1, PPP1R26, SNX33, SLC66A2, ARL8A, NHSL3, RP4-740C4.5,
PCNX3, LAMB2, AGAP3, TAB1, SENP3, MED25, YIPF2, FNDC10, RP11-1166P10.1, REXO1, HSD17B1P1, NHERF2, SPINDOC, HSF1, PIP4K2B, ATXN2L, SYDE1, TMUB1, CIC, DHCR7, KRT13, TBC1D16, RP5-878I13.2, MLST8, GNB1
